Charcot-Marie-Tooth disease axonal type 2CC
Mus musculus, Alliance of Genome Resources disease annotations

A Charcot-Marie-Tooth disease type 2 that has material basis in heterozygous mutation in the NEFH gene on chromosome 22q12.

Identifier: DOID:0110180
Synonyms: Charcot-Marie-Tooth neuropathy, type 2CC; CMT2CC
Parent terms: is a Charcot-Marie-Tooth disease type 2; is a autosomal dominant disease
Evidence codes: IEA electronic annotation

Associated genes (1):
- Nefh (neurofilament, heavy polypeptide): implicated via orthology, IEA based on NEFH (Hsa)
